Relations of Homo sapiens NCKAP5L in curated interaction databases, through Pathway Commons

NCKAP5L interacts with ACBD5 (BioGRID) [PMID 34079125]; ANAPC2 (BioGRID) [PMID 34079125]; APC (IntAct/BioGRID) [PMID 20936779]; ATG16L1 (BioGRID) [PMID 37689310]; ATP1A1 (IntAct/BioGRID) [PMID 30021884]; BICD1 (BioGRID) [PMID 28718761]; BMAL1 (IntAct/BioGRID) [PMID 27173435]; BORCS6 (BioGRID) [PMID 34079125]; CAVIN1 (IntAct/BioGRID) [PMID 27173435]; CCDC122 (IntAct/BioGRID) [PMID 27173435]; CCDC93 (IntAct/BioGRID) [PMID 27173435]; CCHCR1 (IntAct/BioGRID) [PMID 27173435]; CDC42 (BioGRID) [PMID 31871319]; CDK5RAP2 (BioGRID) [PMID 34079125]; CDKN2AIPNL (IntAct/BioGRID) [PMID 26496610]; CEP128 (IntAct/BioGRID) [PMID 26638075]; CEP135 (IntAct/BioGRID) [PMID 26638075, 34079125]; CEP63 (IntAct/BioGRID) [PMID 26638075]; CFH (BioGRID) [PMID 34943047]; CLOCK (IntAct/BioGRID) [PMID 27173435]; CNTRL (IntAct/BioGRID) [PMID 26638075]; CNTROB (IntAct/BioGRID) [PMID 26638075]; CTBP1 (IntAct) [PMID 35016035]; DCTN1 (BioGRID) [PMID 34079125]; DCTN2 (BioGRID) [PMID 34079125].
NCKAP5L interacts with DNAJC5 (BioGRID) [PMID 33957083]; DUSP16 (BioGRID) [PMID 33961781]; DZIP3 (IntAct/BioGRID) [PMID 27173435]; EIPR1 (IntAct/BioGRID) [PMID 27173435]; EXOC1 (IntAct/BioGRID) [PMID 28514442, 33961781]; FBXW11 (BioGRID) [PMID 25332235]; FLOT1 (BioGRID) [PMID 34079125]; GIT1 (IntAct/BioGRID) [PMID 27173435]; GIT2 (IntAct/BioGRID) [PMID 27173435]; GOLGA5 (IntAct/BioGRID) [PMID 27173435]; GOLT1B (IntAct/BioGRID) [PMID 26496610]; GRIPAP1 (IntAct/BioGRID) [PMID 27173435]; HAUS6 (IntAct/BioGRID) [PMID 27173435]; HIF1AN (IntAct/BioGRID) [PMID 26972000]; HMG20A (IntAct/BioGRID) [PMID 27173435]; HOOK2 (IntAct) [PMID 34882091]; KATNA1 (IntAct/BioGRID) [PMID 26496610]; KRAS (BioGRID) [PMID 34079125]; KRT19 (BioGRID) [PMID 34079125]; LATS2 (BioGRID) [PMID 24255178]; LCK (BioGRID) [PMID 34079125]; LZTS2 (BioGRID) [PMID 29395067]; MAPRE1 (BioGRID) [PMID 34079125, 35271311]; MAPRE3 (BioGRID) [PMID 34079125]; MAX (IntAct/BioGRID) [PMID 27173435].
NCKAP5L interacts with MED18 (BioGRID) [PMID 35271311]; MEX3B (BioGRID) [PMID 29395067]; MRPL1 (IntAct/BioGRID) [PMID 26496610]; NCKAP5 (BioGRID) [PMID 33961781]; NIN (IntAct/BioGRID) [PMID 26638075, 28718761]; NINL (IntAct/BioGRID) [PMID 26638075, 28718761]; NOL4 (BioGRID) [PMID 33961781]; NUF2 (IntAct/BioGRID) [PMID 27173435]; ODF2 (IntAct/BioGRID) [PMID 26638075]; OFD1 (IntAct/BioGRID) [PMID 26638075]; OIP5 (IntAct/BioGRID) [PMID 27173435]; PCM1 (IntAct/BioGRID) [PMID 26638075, 34079125]; PHF21A (IntAct/BioGRID) [PMID 27173435]; PHLDB3 (IntAct/BioGRID) [PMID 27173435]; PKN3 (IntAct/BioGRID) [PMID 27173435]; POLR1A (IntAct/BioGRID) [PMID 26496610]; PSMD9 (IntAct/BioGRID) [PMID 27173435]; PTPRK (IntAct/BioGRID) [PMID 27880917]; RABEP1 (IntAct/BioGRID) [PMID 27173435]; RABGAP1L (IntAct/BioGRID) [PMID 27173435]; RABGEF1 (IntAct/BioGRID) [PMID 27173435]; RAC1 (BioGRID) [PMID 31871319]; RAP1B (IntAct/BioGRID) [PMID 26496610]; RCBTB2 (BioGRID) [PMID 35271311]; RCOR1 (IntAct/BioGRID) [PMID 27173435].
NCKAP5L interacts with RET (BioGRID) [PMID 26638075, 34079125]; RHOB (BioGRID) [PMID 31871319, 34079125]; RHOF (BioGRID) [PMID 31871319]; RPRD1A (IntAct/BioGRID) [PMID 27173435]; SFN (IntAct/BioGRID) [PMID 36931259]; SP110 (BioGRID) [PMID 31753913]; STRN (IntAct/BioGRID) [PMID 27173435]; SYNE3 (BioGRID) [PMID 34079125]; TFPT (IntAct/BioGRID) [PMID 27173435]; THAP11 (IntAct/BioGRID) [PMID 27173435]; TNIP2 (IntAct/BioGRID) [PMID 27609421, 30561431]; TPTE2 (IntAct/BioGRID) [PMID 27880917, 28675297]; TRIM37 (BioGRID) [PMID 32908313]; TUFT1 (IntAct/BioGRID) [PMID 27173435]; UBC (BioGRID) [PMID 23314748]; VIRMA (BioGRID) [PMID 29507755]; VPS33A (BioGRID) [PMID 29778605]; VPS33B (BioGRID) [PMID 29778605]; VPS50 (IntAct/BioGRID) [PMID 27173435]; VPS51 (IntAct/BioGRID) [PMID 27173435]; VPS53 (IntAct/BioGRID) [PMID 27173435]; XPO1 (BioGRID) [PMID 26673895]; YEATS4 (IntAct/BioGRID) [PMID 27173435]; YWHAB (IntAct/BioGRID) [PMID 36931259]; YWHAE (IntAct/BioGRID) [PMID 36931259].
NCKAP5L interacts with YWHAG (IntAct/BioGRID) [PMID 36931259]; YWHAH (IntAct/BioGRID) [PMID 36931259]; YWHAQ (IntAct/BioGRID) [PMID 36931259]; YWHAZ (IntAct/BioGRID) [PMID 36931259]; ZFP36 (BioGRID) [PMID 29395067].